PMC11982601-IMM-175-84-s005.xlsx-Fig5D_LPS-Innate_IRF6
Homo sapiens, Harmonizome dataset Rummagene Transcription Factor Associations 2026

Study: PMC11982601
Set type: transcription factor
Association: gene-transcription factor associations from automated text-mining of biomedical literature
Measurement: association by text-mining

Genes (747):
ACOD1, ACTG1, ACTR2, ACTR3, ADAM15, ADAMTS13, ADAR, ADARB1, ADGRB1, AIF1, AIM2, AKAP1, AKAP8, AKIRIN2, ALPK1, ANG, ANKHD1, ANKRD17, ANXA1, APCS, APOA4, APOBEC3A, APOBEC3B, APOBEC3C, APOBEC3D,
APOBEC3F, APOBEC3G, APOBEC3H, APOL1, AQP4, ARG1, ARG2, ARHGEF2, ARID5A, ARL8B, ASS1, ATAD3A, ATP1B1, AXL, AZI2, BCL10, BLK, BPI, BPIFA1, BPIFB1, BPIFB3, BPIFC, BST2, BTK, C1QA,
C1QB, C1QBP, C1QC, C1R, C1RL, C1S, C2, C3, C4A, C4B, C4BPA, C4BPB, C5, C6, C7, C8A, C8B, C8G, C9, CACTIN, CALCOCO2, CALM1, CAMK2A, CAMP, CARD8,
CARD9, CASP1, CASP4, CCDC92, CCL1, CCL11, CCL13, CCL14, CCL15, CCL16, CCL17, CCL18, CCL19, CCL2, CCL20, CCL21, CCL22, CCL23, CCL24, CCL25, CCL26, CCL3, CCL3L1, CCL4, CCL4L1,
CCL5, CCL7, CCL8, CD14, CD160, CD177, CD180, CD1D, CD2, CD209, CD244, CD46, CD47, CD55, CD58, CD6, CD74, CD84, CDC42, CDC42EP2, CDC42EP4, CEBPG, CFB, CFD, CFH,
CFHR5, CFI, CFP, CGAS, CH25H, CHGA, CHID1, CHUK, CIITA, CITED1, CLDN1, CLEC10A, CLEC2A, CLEC4A, CLEC4C, CLEC4D, CLEC4E, CLEC4M, CLEC5A, CLEC6A, CLEC7A, CLPB, CLU, CNPY3, COLEC10,
COLEC11, COLEC12, CORO1A, CR1, CR2, CRCP, CRIPTO, CRISP3, CRP, CSF1, CSF1R, CX3CL1, CX3CR1, CXCL10, CXCL16, CYBA, CYBB, CYBC1, CYLD, CYP27B1, DAB2IP, DAPK1, DAPK3, DCST1, DDX1,
DDX21, DDX3X, DDX60, DEFA1, DEFA3, DEFA4, DEFA5, DEFA6, DEFB1, DEFB104A, DEFB105A, DEFB106A, DEFB107A, DEFB108B, DEFB110, DEFB112, DEFB113, DEFB114, DEFB115, DEFB116, DEFB118, DEFB119, DEFB121, DEFB123, DEFB124,
DEFB125, DEFB127, DEFB128, DEFB131A, DEFB131B, DEFB132, DEFB134, DEFB135, DEFB136, DEFB4A, DHX15, DHX16, DHX36, DHX58, DHX9, DMBT1, DTX3L, DUS2, ECSIT, EDN1, EIF2AK2, ENDOD1, EPRS1, F12, F2RL1,
FADD, FASLG, FAU, FBXO9, FCER1G, FCGR1A, FCGR3A, FCN1, FCN2, FCN3, FGA, FGB, FGR, FLNB, FOSL2, FRK, FYN, G3BP1, G3BP2, GAPDH, GARIN5A, GATA3, GBP1, GBP2, GBP3,
GBP4, GBP5, GBP6, GBP7, GCH1, GP2, GPER1, GSDMD, GSN, GZMB, GZMM, H2BC10, H2BC11, H2BC12, H2BC12L, H2BC21, HAVCR2, HCFC2, HCK, HDAC4, HERC5, HEXIM1, HK1, HLA-A, HLA-B,
HLA-C, HLA-DPA1, HLA-E, HMGB1, HMGB2, HMGB3, HPX, HTN3, IFI16, IFI27, IFI35, IFI6, IFIH1, IFIT1, IFIT2, IFIT3, IFIT5, IFITM1, IFITM2, IFITM3, IFNA1, IFNA10, IFNA14, IFNA16, IFNA17,
IFNA2, IFNA21, IFNA4, IFNA5, IFNA6, IFNA7, IFNA8, IFNAR1, IFNAR2, IFNB1, IFNE, IFNG, IFNGR1, IFNGR2, IFNK, IFNL1, IFNL2, IFNL3, IFNL4, IFNLR1, IFNW1, IKBKB, IKBKE, IKBKG, IL10RB,
IL12B, IL12RB1, IL17A, IL17F, IL17RA, IL18, IL1RAP, IL23A, IL23R, IL27, IL34, IL36A, IL36B, IL36G, IL36R, IL36RN, ILRUN, INAVA, IPO7, IRAK1, IRAK4, IRF1, IRF3, IRF5, IRF7,
IRF8, IRGM, ISG15, ISG20, ITCH, ITGAM, JAK1, JAK2, JAK3, JCHAIN, KAT5, KIF5B, KIR3DL1, KLRC1, KLRC2, KLRD1, KLRF2, KLRG1, KLRK1, KRT1, KRT16, KYNU, LACC1, LAG3, LBP,
LCK, LCN2, LGALS3, LGALS9, LGR4, LILRA2, LILRA4, LILRA5, LTF, LY86, LY9, LY96, LYAR, LYN, LYST, MALT1, MAP3K5, MAP4K2, MARCHF2, MARCO, MASP1, MASP2, MATR3, MAVS, MBL2,
MCOLN2, MEFV, METTL3, MFHAS1, MICA, MID2, MIF, MMP3, MORC3, MPEG1, MR1, MRC1, MSRB1, MST1R, MX1, MX2, MYD88, MYO1C, N4BP1, N4BP3, NAGK, NAIP, NCF1, NCF2, NCK1,
NEDD4, NEURL3, NFKB1, NFKB2, NKG7, NLRC4, NLRC5, NLRP1, NLRP10, NLRP2, NLRP2B, NLRP3, NLRP6, NLRP9, NLRX1, NMB, NMBR, NMI, NOD1, NOD2, NONO, NOS2, NQO1, NR1H4, NUB1,
OAS1, OAS2, OAS3, OASL, OPTN, OTUD4, OTULIN, PADI4, PARP1, PARP14, PARP9, PCBP2, PDE12, PELI3, PGLYRP1, PGLYRP2, PGLYRP3, PGLYRP4, PHB1, PHB2, PI3, PIK3CD, PIK3CG, PJA2, PLA2G1B,
PLA2G2F, PLCG2, PLD4, PLEKHM2, PLPP6, PML, POLR3A, POLR3B, POLR3C, POLR3D, POLR3E, POLR3F, POLR3G, POLR3H, POLR3K, PPARG, PPP1R14B, PPP6C, PQBP1, PRDM1, PRDX1, PRKD1, PRKDC, PSPC1, PSTPIP1,
PTK6, PTPN6, PTX3, PYCARD, PYDC1, PYDC2, RAB20, RAB27A, RAB2B, RAB43, RAB7B, RAET1E, RAET1G, RAF1, RARRES2, RBM14, REL, RELA, RELB, RFPL1, RFPL2, RFPL3, RFPL4A, RFPL4AL1, RIGI,
RIOK3, RIPK2, RNASE2, RNASE3, RNASE6, RNASE7, RNASE8, RNASET2, RNF135, RNF166, RNF185, RNF19B, RPL13A, RPL39, RPS6KB1, RSAD2, S100A12, S100A8, S100A9, SAMD9, SAMHD1, SARM1, SDHAF4, SEC14L1, SENP7,
SERINC3, SERINC5, SERPING1, SETD2, SFPQ, SFTPD, SH2D1A, SH2D1B, SHFL, SHMT2, SIGLEC10, SIN3A, SIRPA, SIRT2, SKP2, SLAMF1, SLAMF6, SLAMF7, SLC11A1, SLC15A2, SLC15A3, SLC15A4, SLC22A5, SLC26A6, SLC30A8,
SLC46A2, SLPI, SMIM30, SMPD1, SMPDL3B, SNCA, SP100, SPIRE1, SPON2, SRC, SRMS, SRPK1, SRPK2, SSC5D, STAT1, STAT2, STAT5B, STING1, STMP1, STX4, STX8, STXBP1, STXBP3, STXBP4, SUSD4,
SYK, SYNCRIP, TANK, TARM1, TASL, TAX1BP1, TBK1, TBKBP1, TFEB, TICAM1, TICAM2, TIFA, TIPE2, TIRAP, TLR1, TLR10, TLR2, TLR3, TLR4, TLR5, TLR6, TLR7, TLR8, TLR9, TMED1,
TMEM106A, TMEM33, TMEM43, TMEM45B, TNF, TNFRSF14, TOLLIP, TP53, TRAF2, TRAF3, TRAF4, TRAF6, TREM1, TREML1, TREML4, TREX1, TRIL, TRIM10, TRIM11, TRIM13, TRIM14, TRIM15, TRIM21, TRIM22, TRIM23,
TRIM25, TRIM26, TRIM27, TRIM28, TRIM29, TRIM31, TRIM32, TRIM34, TRIM35, TRIM38, TRIM4, TRIM40, TRIM43, TRIM43B, TRIM48, TRIM49, TRIM49B, TRIM49C, TRIM49D1, TRIM5, TRIM51, TRIM51G, TRIM56, TRIM58, TRIM59,
TRIM6, TRIM62, TRIM64, TRIM64B, TRIM64C, TRIM65, TRIM68, TRIM7, TRIM77, TRIM8, TRIML1, TRIML2, TTC4, TTLL12, TUBB, TUBB4B, TYK2, UAP1, UBA7, UBD, UBE2L6, UBE2N, UBE2W, UBL7, ULBP1,
ULBP2, ULBP3, UMOD, UNC13D, UNC93B1, USP14, USP18, USP20, USP27X, USP29, USP44, VAMP3, VAMP7, VIM, VNN1, VPS26B, VSIG4, WAS, WFDC10A, WFDC10B, WFDC11, WFDC12, WFDC13, WFDC2, WFDC3,
WFDC5, WFDC9, WNT5A, WRNIP1, XCL1, XCL2, XRCC5, XRCC6, YES1, YTHDF2, ZAP70, ZBP1, ZBTB1, ZC3HAV1, ZCCHC3, ZDHHC1, ZDHHC11, ZDHHC18, ZDHHC5, ZNF683, ZNFX1, ZYX
